GO term: regulation of cell junction assembly
Species: Homo sapiens
Database: Gene Ontology annotations
Description: Any process that modulates the frequency, rate or extent of cell junction assembly.
Identifier: GO:1901888
Parent terms: is a regulation of cellular component biogenesis; is a regulation of cellular component organization
Regulates: regulates cell junction assembly
Child terms with annotated genes: regulation of synapse assembly (160); regulation of cell-substrate junction assembly (69); negative regulation of cell junction assembly (38); positive regulation of cell junction assembly (86); regulation of gap junction assembly (9); regulation of bicellular tight junction assembly (23)
Aspect: biological process
Evidence codes: IBA biological aspect of ancestor; IMP mutant phenotype

Genes annotated directly (7):
- RAP1A (RAP1A, member of RAS oncogene family): involved in, IMP PMID:21840392
- RAP1B (RAP1B, member of RAS oncogene family): involved in, IMP PMID:21840392
- RAPGEF1 (Rap guanine nucleotide exchange factor 1): involved in, IMP PMID:21840392
- RAPGEF2 (Rap guanine nucleotide exchange factor 2): involved in, IMP PMID:21840392
- ROCK1 (Rho associated coiled-coil containing protein kinase 1): involved in, IBA
- ROCK2 (Rho associated coiled-coil containing protein kinase 2): involved in, IBA
- TJP1 (tight junction protein 1): involved in, IMP (occurs in microvascular endothelial cell) PMID:25753039

Further genes annotated to more specific terms (251):
RHOD, HRG, LRFN5, IQSEC2, ASIC2, PTPN13, ACE2, MYCBP2, IL17A, GDF2, PTK2B, CLSTN1, MACF1, ARHGAP32, CARMIL3, SIGMAR1, DSG3, EPHA3, PTPRD, NEGR1, RCC2, MIR142, PRICKLE2, ACTG1, GHRL,
ABI3, MMP14, MIR431, LGI1, VAPA, APP, ICAM5, SLC9A1, THBS1, LZTS1, EPHB3, RAC3, APOD, CPEB3, CHD4, S100A10, EIF4G1, CBLN1, DMTN, CNTNAP2, SFRP1, BDNF, MIR105-1, DAPK3, UBE2M,
F11R, WNT4, LRRC4B, MAP4K4, PPM1F, CYFIP2, CFL1, GNA13, NECTIN1, UBE3B, ARHGAP6, ACE, SDC2, PTPRS, AGRN, RAC1, CASKIN1, SRPX2, PRKCA, DUSP3, NAE1, EPHB1, TSC1, SETD5, NPHP1,
COL16A1, RAP2A, VPS35, THBS2, EPHB2, FERMT2, STAU2, SRGAP1, LRRC4C, NTNG2, CHRNB2, IKBKB, NEURL1, DLG4, IL1RAPL1, RHOA, LRFN3, CLSTN2, SRGAP2B, FARP1, LATS1, CDKL5, NEDD8, CLDN5, GPRASP3,
CUX2, ST8SIA2, MARK1, IGLON5, SMAD3, ARHGEF15, LDB1, NLGN1, HTR4, WNT5A, MDGA1, DOCK1, TEK, SLITRK6, PDZD11, CAV1, NRXN1, LHFPL4, TLN1, RAB17, PDLIM5, SNAI1, AGT, DUSP22, RTN4,
DLC1, PRICKLE1, CCDC141, LRP4, CLSTN3, IRX3, ITGB1BP1, GPM6B, SEMA4A, MYO1C, NTN1, SLC12A5, CLASP1, PPP1R9B, SDC4, NRP1, NUMBL, LRFN1, NLGN3, SRGAP2, CAPN2, ANKRD28, EPHA2, NPHP4, LIN7C,
SEMA4D, PTPRJ, PRKCH, CLASP2, THY1, MAP1B, LIMCH1, SRC, NCKIPSD, LRRTM3, NTM, DLG5, ARHGAP4, SLK, ACVRL1, IL1RAPL2, IGSF11, VCL, IQSEC1, TRIM47, DOCK4, CRTAC1, DKK1, GPC4, LIN7B,
RTN4R, SLITRK4, PTEN, LIN7A, SLITRK5, VSTM5, LRFN4, RHOG, TNF, PHLDB2, CAMSAP3, FZD1, ARHGAP33, CTNNB1, SYNDIG1, ADAM22, OPCML, SENP1, SLITRK3, OGT, ADAM23, EEF2K, ROBO2, ZDHHC8, SLIT1,
CUL5, ADNP, IL1RAP, MEF2C, GRID2, SLITRK1, SRGAP3, NECTIN3, CLDN1, IL1B, WNT7A, ABL1, RNF7, PRKACA, MUSK, TBX5, CRB3, LSAMP, ARF6, MYOC, SEMA4C, PEAK1, SNCA, LRRTM2, PTPRA,
PTK2, WNT3A, NLGN4X, SNAI2, FAM107A, DOCK10, EPHA7, VEGFA, GREM1, EFNA5, OSBPL3, SRGAP2C, APLNR, OXT, CORO1C, RAB40C, PTPN1, ASIC1, KDR, SLITRK2, TLR2, CRIPT, CRMP1, PUM2, NLGN2,
S1PR2
